dipeptide uniporter activity
Homo sapiens, Gene Ontology annotations

Catalysis of the transport of a dipeptide across a membrane; transport is independent of the movement of any other molecular species.

Identifier: GO:0160178
Parent terms: is a uniporter activity; is a dipeptide transmembrane transporter activity
Aspect: molecular function
Evidence codes: IDA direct assay

Genes annotated directly (1):
- MFSD1 (major facilitator superfamily domain containing 1): enables, IDA (has input CHEBI:191202; has start location lysosomal lumen; has target end location cytosol) PMID:38507452
